# bleb assembly

Organism: Xenopus laevis
Source: Gene Ontology annotations
Aspect: biological process
Evidence codes: IEA electronic annotation

The assembly of a bleb, a cell extension caused by localized decoupling of the cytoskeleton from the plasma membrane and characterized by rapid formation, rounded shape, and scarcity of organelles within the protrusion. Plasma membrane blebbing occurs during apoptosis and other cellular processes, including cell locomotion, cell division, and as a result of physical or chemical stresses.

Genes annotated directly (1):
- p2rx7.L (purinergic receptor P2X, ligand gated ion channel, 7 L homeolog): acts upstream of or within, IEA

Identifier: GO:0032060
Synonyms: cell blebbing; plasma membrane bleb assembly; plasma membrane blebbing
Parent terms: is a plasma membrane bounded cell projection assembly
